# T cell, Lymph node

Organism: Homo sapiens
Source: CellMarker 2.0
Tissue: Lymph node
Condition: normal

Marker genes (8):
- CD3: experiment (PMID 20732205, 32580941, 8750633)
- CD4 (CD4 molecule): experiment (PMID 8128609)
- CD2 (CD2 molecule): experiment (PMID 11777535, 8128609)
- CD5 (CD5 molecule): experiment (PMID 8128609)
- PTPRC (protein tyrosine phosphatase receptor type C): reported as CD45; experiment (PMID 16533513)
- FCR: experiment (PMID 16533513)
- CD3D (CD3 delta subunit of T-cell receptor complex): experiment (PMID 31345789)
- THY1 (Thy-1 cell surface antigen): experiment (PMID 16533513)

Cell Ontology: CL:0000084
Papers: Characterization of resting and phorbol ester or concanavalin A activated bovine lymph node cells with leukocyte specific monoclonal antibodies. Veterinary immunology and immunopathology 1994 (PMID 8128609) | Phenotype of Hodgkin and Sternberg-Reed cells and expression of CD57 (LEU7) antigen. Leukemia & lymphoma 1995 (PMID 8750633) | Monoclonal antibodies to lymphocyte surface antigens for cetacean homologues to CD2, CD19 and CD21. Veterinary immunology and immunopathology 2002 (PMID 11777535) | Novel two-parameter flow cytometry (MIL4/SSC followed by MIL4/CT7) allows for identification of five fractions of guinea pig leukocytes in peripheral blood and lymphoid organs. Journal of immunological methods 2006 (PMID 16533513) | Local lymph node assay: study of the in vitro proliferation and control of the specificity of the response by FACScan analysis. Toxicology in vitro : an international journal published in association with 1993 (PMID 20732205) | Epigenomics and Single-cell Sequencing Define a Developmental Hierarchy in Langerhans Cell Histiocytosis. Cancer discovery 2019 (PMID 31345789) | Distinctive Subpopulations of Stromal Cells Are Present in Human Lymph Nodes Infiltrated with Melanoma. Cancer immunology research 2020 (PMID 32580941)
